SHC4 (Homo sapiens): relations recorded in curated interaction databases

SHC4 interacts with AMD1 (IntAct/BioGRID) [PMID 28514442, 33961781]; AR (IntAct/BioGRID) [PMID 24728074]; CBL (BioGRID) [PMID 28724758]; CCDC6 (BioGRID) [PMID 28213521]; CHUK (IntAct/BioGRID) [PMID 28514442, 33961781]; EGFR (IntAct/BioGRID) [PMID 22973453, 24430869, 24658140, 25402006, 28724758, 31980649]; ERBB2 (BioGRID) [PMID 22973453]; ERBB3 (BioGRID) [PMID 22973453]; ERBB4 (BioGRID) [PMID 22973453]; GAREM1 (IntAct/BioGRID) [PMID 28514442, 33961781]; GNB1 (IntAct) [PMID 31585087]; GRB2 (BioGRID/HPRD) [PMID 17409413, 24430869, 28213521]; KIT (IntAct/BioGRID) [PMID 24728074]; LIFR (IntAct) [PMID 31585087]; MET (IntAct/BioGRID) [PMID 24728074]; NBEA (IntAct/BioGRID) [PMID 28514442, 33961781]; NTRK1 (BioGRID) [PMID 28213521]; NTRK2 (BioGRID) [PMID 28213521]; NUAK2 (BioGRID) [PMID 33961781]; PCM1 (BioGRID) [PMID 28213521]; PTPN11 (BioGRID) [PMID 28213521]; RET (BioGRID) [PMID 28213521]; SHC3 (IntAct/BioGRID) [PMID 28514442, 33961781]; TEK (BioGRID) [PMID 33495401].